Phenotype: lip
Species: Danio rerio
Database: ZFIN single-gene phenotypes, by affected structure or process
Description: Surface structure that is one of the fleshy folds surrounding the opening of the mouth.
Identifier: ZFA:0007006
Synonyms: lips
Parent terms: is a anatomical entity; is a surface structure; part of mouth
Child terms with annotated genes: upper lip (2)
Aspect: zebrafish anatomy

Genes whose perturbation gives this phenotype (1):
- pdgfra (platelet-derived growth factor receptor, alpha polypeptide): (decreased size) pdgfra<b1059/b1059> (AB) ZDB-PUB-080227-18

Further genes annotated to more specific terms (1):
zfp36l2
